Trachypithecus auratus: curated Gene Ontology annotations
Source: UniProt-GOA
Evidence codes: ISS sequence or structural similarity

melanin biosynthetic process (biological process, GO:0042438)
- ASIP (Agouti-signaling protein): involved in, ISS

negative regulation of adenylate cyclase-activating G protein-coupled receptor signaling pathway (biological process, GO:0106072)
- ASIP: involved in, ISS

receptor antagonist activity (molecular function, GO:0048019)
- ASIP: enables, ISS

type 1 melanocortin receptor binding (molecular function, GO:0070996)
- ASIP: enables, ISS

extracellular region (cellular component, GO:0005576)
- ASIP: located in, ISS

plasma membrane (cellular component, GO:0005886)
- MC1R (Melanocyte-stimulating hormone receptor): located in, ISS
